# receptor clustering

Organism: Xenopus tropicalis
Source: Gene Ontology annotations
Aspect: biological process
Evidence codes: IBA biological aspect of ancestor; IEA electronic annotation

The receptor metabolic process that results in grouping of a set of receptors at a cellular location, often to amplify the sensitivity of a signaling response.

Genes annotated directly (1):
- agrn (agrin): acts upstream of or within, IEA | involved in, IBA

Genes annotated directly: involved in, IBA (9):
lrrc7, dlg2, pick1, magi2, nhsl1, scrib, erbin, lrrc1, dlg1

Further genes annotated to more specific terms (4):
lhfpl4 dlg4 gphn shisa7

Identifier: GO:0043113
Parent terms: is a protein localization to membrane
Child terms with annotated genes: neurotransmitter-gated ion channel clustering (4)
